CTD Gene-Chemical Interactions
Organism: Homo sapiens
Source: Harmonizome
Chemical-gene interactions curated from literature

IMM 125: CAPG, GATM, HSF1, MSRA, PCK1
Antibodies, Antineutrophil Cytoplasmic: ELANE, PRTN3
hippuryl-histidyl-leucine: ACE
2-acetylbenzothiophene-S-oxide: ALB
triphenyltin chloride: CGB3, HAT1, HSD17B1, PPARG, RXRA, TNF
  An organotin compound that is triphenylstannane in which the hydrogen attached to tin is replaced by a chloro group. A fungicide used to control blights on potatoes, leaf spot diseases on sugar beet and anthracnose on beans. (Chemical Entities of Biological Interest Ontology, CHEBI_35036)
CP 265298: CYSLTR1
N-methyl-7H-dibenzo(c,g)carbazole: CYP1A1, CYP1A2, CYP3A4
oxodiperoxo(pyridine-2-carboxylate)vanadate(V): NOS2
aflatoxin B1-2,3-oxide: CYP1A2, CYP3A4, GSTA3, GSTA5, GSTM1, GSTP1
1,3-dihydroxy-2-hydroxymethylpropyl-2-ammonium 2-((R)-3-cyclo-hexyl-1-phenylpropyl)-1,3-dioxo-2,3-dihydro-1H-isoindole-5-carboxylate monohydrate: IGHE, IL5
Erythropoietin: MPO
soluble tachyzoite antigen, Toxoplasma gondii: PTGS2
1-(acetyloxy)-3,5,6,6a,7,8,9,10-octahydro-10-hydroxy-7,8-dimethyl-7-(3-methylpenta-2,4-dien-1-yl)naphtho(1,8a-c)furan-3,5-diyl dibutanoate: CASP8, CASP9
3,4-dihydro-5-methyl-1(2H)-isoquinolinone: CASP3, CASP9, INS, MAFA
1-hydroxybenzo(a)pyrene: UGT2A1
4-hydroxy-N-desmethyltamoxifen: CYP2D6, ESR1
  A stilbenoid that has formula C25H27NO2. (Chemical Entities of Biological Interest Ontology, CHEBI_80555)
HDL cholesteryl ester: SCARB1
isopentyl alcohol: TNF
7-methoxy-4-trifluoromethylcoumarin: CYP2E1
PAR-1-activating peptide: BEST1, PTGS2
1-(1-propynyl)pyrene: AHR, CYP1A1, CYP1B1
10,11-dihydro-10-hydroxycarbamazepine: ABCB1
Shi-Bi-Lin herbal formula: IL4, IL6, TNF
5-(4-dimethylaminobenzoyl)-aminovaleric acid hydroxamate: CEBPA, CYP1A1, HNF4A
4-benzhydryloxy-1-(3-(1H-tetrazol-5-yl-)-propyl)piperidine: ARG1, CGA, CYP11A1, IL4, PPARG
N-(4-hydroxy-3-methoxybenzyl)-7-hydroxy-8-methyl-5-nonenamide: TRPV1
4-(2-(3,5-dimethoxyphenyl)vinyl)pyridine: FASN
N-(2-methyl-3-hydroxyphenyl)-5,8,11,14-eicosatetraenamide: TRPV1
N-(3-nitratopivaloyl)cysteine ethyl ester: CD74, ICAM1, SELE
potassium tellurate(IV): TXNRD1, TXNRD2
